# Nucks1 (nuclear casein kinase and cyclin-dependent kinase substrate 1)

Organism: Mus musculus
Source: TransmiR v3, ChIP-seq

Level 1: binding at a predicted promoter (1):
mmu-mir-6236
